Organism: Homo sapiens
Source: Harmonizome dataset DisGeNET Gene-Disease Associations
Set type: disease
Association: gene-disease associations curated from genetic association studies
Measurement: genetic association by data aggregation from genome-wide association and other genetic association studies

Genes (12):
- BCL2 (BCL2 apoptosis regulator)
- CD99 (CD99 molecule (Xg blood group))
- CDKN2A (cyclin dependent kinase inhibitor 2A)
- IGH (immunoglobulin heavy locus)
- IKZF1 (IKAROS family zinc finger 1)
- IL3 (interleukin 3)
- KRT20 (keratin 20)
- MS4A1 (membrane spanning 4-domains A1)
- MYC (MYC proto-oncogene, bHLH transcription factor)
- PAX5 (paired box 5)
- PTPRC (protein tyrosine phosphatase receptor type C)
- RANGAP1 (Ran GTPase activating protein 1)

Gene list: Adult B Lymphoblastic Lymphoma
Link: https://www.disgenet.org/browser/0/1/0/C1332212
